mmu-miR-1947-5p
Mus musculus, DIANA-TarBase v9

Targets supported by HITS-CLIP (90):
Abca12 Acox1 Add3 Agrn Akap6 Ankhd1 Ap2s1 Asxl1 Atp2a2 B4galt1 Bltp2 Card10 Ccny Cldn4 Clip1 Cnih1 Crim1 Dbp Ddx3y Ecd Epn1 Exd2 Fah Fam168a Fastk
Fbxo21 Gbf1 Gtf2h4 Hadhb Hapstr1 Haus8 Itpr1 Kbtbd3 Kdm3b Klhl24 Kmt2d Lamp1 Ldlrap1 Leprotl1 Map3k7 Maskbp3 Mpp7 Mtpap Myh9 Myo10 Myo1c Nipbl Nup42 Oaz1 Pip5k1c
Plagl2 Plin4 Ppp1r12c Prcc Preb Psmd4 Ptbp3 Qser1 R3hdm2 Rgcc Rhoa Rmdn1 Sdcbp Sept2 Septin2 Serinc5 Sf1 Slc25a25 Slc35a1 Slc38a2 Slc6a8 Smu1 Srsf2 Stard9 Sugp1
Syne1 Synpo2l Taok1 Tfdp2 Thoc2 Tsnax Ttn Uba3 Ubr3 Vldlr Zbtb38 Zbtb4 Zcchc7 Zfp334 Zfp706
